Gene set: PMC6754917-4202563.f1.docx-1-STK11 STK11
Species: Homo sapiens
Database: Enrichr library Rummagene kinases
Study: PMC6754917
Set type: gene sets mined from supplementary tables of open-access papers
Resource: https://rummagene.com/

Genes (51):
TACR1 TFAM TF TNF TLR4 TBXA2R VWF TFAP2A UCP3 TCF7L2 TIMP2 TNFRSF25 TG TBK1 USF1 ZMYND8 TRPM5 WNT1 TRPC6 UCP2 THBD VEGFA XBP1 TNFAIP3 TSC22D1
TP53 TNFSF11 WRN UTS2 TFRC TPD52 TMEM52 TGFBI ZNHIT3 TAT STMN1 WFS1 UCP1 WNT5B TXK TRIB3 TSPAN8 TBC1D1 TLR2 TNFRSF1B ULK1 VDR TBXAS1 TAS1R2 TICAM1
TXNIP
